Organism: Homo sapiens
Source: Enrichr library BioPlex 2017
Set type: proteins that physically interact with the named protein or belong to its complex
Resource: http://bioplex.hms.harvard.edu/

Genes (16):
BCHE, COL4A2, COLGALT2, CRTAP, FBLN1, FN1, P3H1, P3H2, P3H3, P3H4, P4HA1, PLOD1, PLOD2, POLR2A, TEX15, TRIM68

Set: COLQ
